Organism: Mus musculus
Source: miEAA, miRTarBase mature

microRNAs (1):
- mmu-miR-9-5p

microRNA set: Zbed3
